# component 20 iModulon

Organism: Staphylococcus aureus USA300
Source: iModulonDB, dataset staph_precise
Method: independent component analysis of an RNA expression compendium

Member genes:
- ssS (USA300HOU_RS01670): hypothetical protein [Amino acid transport and metabolism]
- nanA (USA300HOU_RS01675): N-acetylneuraminate lyase [Carbohydrate transport and metabolism]
- nanE (USA300HOU_RS01690): N-acetylmannosamine-6-phosphate 2-epimerase [Carbohydrate transport and metabolism]
- USA300HOU_RS01695: histidine transporter [Function unknown]
- ulaA (USA300HOU_RS01750): PTS ascorbate transporter subunit IIC [Carbohydrate transport and metabolism]
- sgaB (USA300HOU_RS01755): PTS lactose transporter subunit IIB [Carbohydrate transport and metabolism]
- USA300HOU_RS01760: PTS ascorbate transporter subunit IIA [Carbohydrate transport and metabolism]
- USA300HOU_RS01765: hypothetical protein [Transcription]
- gapB (USA300HOU_RS08940): aldehyde dehydrogenase [Carbohydrate transport and metabolism]
- acsA (USA300HOU_RS09200): acetate--CoA ligase [Lipid transport and metabolism]
- putA (USA300HOU_RS09380): proline dehydrogenase [Amino acid transport and metabolism]
- mtlA (USA300HOU_RS11630): PTS mannitol transporter subunit IICB [Carbohydrate transport and metabolism]
- USA300HOU_RS11765: hypothetical protein [Function unknown]
- hutI (USA300HOU_RS12610): imidazolonepropionase [Amino acid transport and metabolism]
- hutU (USA300HOU_RS12615): urocanate hydratase [Amino acid transport and metabolism]
- USA300HOU_RS13205: alanine glycine permease [Amino acid transport and metabolism]
- gntP (USA300HOU_RS13570): gluconate permease
- gntK (USA300HOU_RS13575): gluconate kinase [Carbohydrate transport and metabolism]
- gntR (USA300HOU_RS13580): GntR family transcriptional regulator [Transcription]

Function: Glucose Independent Carbon Metabolism
Category: Carbon Source Utilization
Overlap with the known regulon: precision 53%, recall 8%
